Organism: Homo sapiens
Source: DisGeNET, curated associations
Class: Disease or Syndrome

Associated genes (5):
- LMNA (lamin A/C): score 1.00; CTD, GENOMICS_ENGLAND, UNIPROT; 16 papers
- ZMPSTE24 (zinc metallopeptidase STE24): score 0.80; CTD, ORPHANET; 2 papers
- ANK3 (ankyrin 3): score 0.31; CTD; 1 papers
- PYCR1 (pyrroline-5-carboxylate reductase 1): score 0.31; CTD; 1 papers
- SPRTN (SprT-like N-terminal domain): score 0.30; CTD; 1 papers

Disease: Progeria
UMLS: C0033300
